# H322 Cytosol Unclassified 30609389

Organism: Homo sapiens
Source: Enrichr library SubCell BarCode
Set type: proteins located in a subcellular compartment
Resource: http://www.subcellbarcode.org/

Genes (2508):
A2M, AACS, AAGAB, AAK1, AAMDC, AAMP, AARS1, AARSD1, AASDHPPT, ABCB9, ABCE1, ABCF3, ABHD14B, ABL1, ABL2, ABLIM1, ABR, ABRACL, ABTB3, ACAP2, ACAP3, ACAT2, ACBD6, ACCS, ACD,
ACO1, ACOT11, ACOT7, ACP1, ACSS2, ACTG2, ACTL6A, ACTMAP, ACTR10, ACTR2, ACTR5, ACTR6, ACY1, ACYP1, ADA, ADCY10, ADH5, ADH7, ADI1, ADISSP, ADK, ADO, ADPRH, ADPRS, ADSL,
ADSS2, AFAP1L2, AFMID, AFP, AGFG1, AGFG2, AGT, AHCY, AHCYL1, AHR, AHSG, AIDA, AIF1L, AIP, AJUBA, AK1, AKAP7, AKAP9, AKR1A1, AKR1B1, AKR1B10, AKR1C2, AKR1C3, AKR7A2, AKT1,
AKT2, AKT3, AKTIP, ALAD, ALB, ALDH1A1, ALDH1A3, ALDH3A1, ALDH7A1, ALDH9A1, ALDOA, ALDOC, ALKBH3, ALKBH4, ALKBH6, ALKBH8, ALOX5AP, ALPK1, AMBP, AMD1, AMDHD2, AMN1, AMOTL2, AMPD2, AMPD3,
AMPH, AMZ2, ANAPC1, ANAPC10, ANAPC11, ANAPC13, ANAPC16, ANAPC2, ANG, ANK1, ANKMY2, ANKRD13A, ANKRD13C, ANKRD13D, ANKRD16, ANKRD17, ANKRD2, ANKRD39, ANKRD49, ANKRD52, ANKRD54, ANKS1A, ANKZF1, ANPEP, ANXA1,
ANXA11, ANXA3, ANXA4, ANXA5, AOPEP, AP1M1, AP1M2, AP1S2, AP3M2, AP3S2, AP5S1, APAF1, APBA1, APCS, APEH, APIP, APOA1, APOA2, APOA4, APOBEC3A, APOE, APOH, APPBP2, APRT, ARAP3,
ARF4, ARF5, ARFGAP3, ARFGEF1, ARFIP1, ARFIP2, ARHGAP12, ARHGAP17, ARHGAP26, ARHGAP27, ARHGAP35, ARHGAP4, ARHGAP5, ARHGDIA, ARHGDIB, ARHGEF1, ARHGEF10, ARHGEF10L, ARHGEF18, ARHGEF19, ARHGEF2, ARHGEF28, ARHGEF35, ARHGEF5, ARHGEF7,
ARIH2, ARL2BP, ARL3, ARL4A, ARL6, ARMC6, ARMC8, ARPC2, ARPC3, ARPC5, ARPP19, ASAP1, ASAP2, ASB6, ASB8, ASB9, ASCC1, ASCC3, ASF1A, ASL, ASMTL, ASNS, ASPN, ASPSCR1, ASS1,
ATG101, ATG12, ATG16L1, ATG2B, ATG3, ATG4A, ATG4B, ATG4C, ATG5, ATG7, ATIC, ATOX1, ATP1B2, ATP6V1C1, ATP6V1C2, ATP6V1G1, ATXN3, ATXN7L3B, AURKA, AVEN, AZI2, B4GALT6, BABAM1, BABAM2, BACH1,
BACH2, BAG1, BANF1, BAX, BBOX1, BBS10, BBS2, BBS7, BBS9, BCAR3, BCAS3, BCAT1, BCCIP, BCDIN3D, BCL10, BDH2, BGN, BHMT2, BICD2, BID, BIN1, BIN3, BIRC2, BKGD, BLMH,
BLOC1S1, BLTP3A, BLVRA, BLVRB, BMAL1, BNIPL, BOLA1, BPGM, BPNT1, BRAF, BRAP, BRAT1, BRCC3, BRIP1, BROX, BSDC1, BTBD10, BTF3, BTG1, BTRC, BUB1B, BUD31, BZW2, C11orf68, C12orf57,
C14orf119, C15orf40, C17orf75, C19orf12, C19orf33, C1orf116, C1orf167, C1orf50, C1R, C1S, C2orf69, C2orf76, C2orf80, C3, C4orf33, C4orf46, C5orf34, C7orf25, C8B, C8G, C9, CA1, CA13, CA2, CA8,
CAB39, CAB39L, CACYBP, CALB2, CALCOCO1, CALML3, CALML5, CAMK1D, CAMK2A, CAMK2B, CAMK2D, CAMKK2, CAMKMT, CAMSAP1, CAMSAP3, CAND1, CAND2, CAP1, CAP2, CAPG, CAPN1, CAPN13, CAPN2, CAPN7, CAPN8,
CAPNS1, CAPNS2, CAPS, CAPZA2, CARD16, CARD6, CARHSP1, CARMIL1, CARS1, CASP1, CASP14, CASP2, CASP3, CASP4, CASP6, CASP7, CASP8, CASP9, CBFB, CBL, CBLB, CBLC, CBR1, CBR3, CBS,
CC2D1A, CC2D1B, CCDC102A, CCDC15, CCDC186, CCDC22, CCDC25, CCDC32, CCDC34, CCDC40, CCDC43, CCDC50, CCDC57, CCDC85A, CCDC85B, CCDC85C, CCDC88B, CCDC92, CCDC93, CCDC97, CCM2, CCNA2, CCNDBP1, CCS, CD2BP2,
CDADC1, CDAN1, CDC123, CDC16, CDC23, CDC25B, CDC25C, CDC26, CDC34, CDC37, CDC37L1, CDC42EP3, CDC42EP4, CDC45, CDK1, CDK20, CDK3, CDK6, CDKN2C, CDKN2D, CDKN3, CDR2L, CDV3, CENPE, CENPK,
CENPM, CEP20, CEP41, CEP72, CEP85, CERT1, CETN2, CETN3, CFAP36, CFAP418, CFAP97, CFHR3, CFHR5, CFL1, CFL2, CFLAR, CGN, CGREF1, CHAC1, CHAC2, CHEK1, CHKA, CHKB, CHM, CHML,
CHMP1A, CHMP1B, CHMP2A, CHMP2B, CHMP3, CHMP4A, CHMP4B, CHMP4C, CHMP5, CHMP7, CHORDC1, CHUK, CIAO1, CIAO2A, CIAO2B, CIAO3, CIAPIN1, CIBAR1, CIP2A, CKB, CKS2, CLASP1, CLEC16A, CLIC1, CLIC3,
CLIC4, CLIP1, CLIP2, CLIP4, CLNS1A, CLTC, CLUH, CMBL, CMPK1, CMTM7, CNBP, CNDP2, CNKSR1, CNN2, CNN3, CNTLN, COBL, COBLL1, COG1, COG2, COG3, COG4, COG5, COG7, COG8,
COL1A1, COL1A2, COL3A1, COL5A1, COL6A3, COLQ, COMMD1, COMMD10, COMMD2, COMMD3, COMMD4, COMMD5, COMMD6, COMMD7, COMMD8, COMMD9, COMT, COPA, COPB1, COPE, COPG2, COPRS, COPS7B, COPS8, CORO1A,
CORO1B, COTL1, CPLANE1, CPLX1, CPN2, CPNE1, CPNE2, CPNE3, CPNE8, CPPED1, CPSF3, CPTP, CPXM2, CRABP2, CRADD, CREM, CRIP2, CRK, CRKL, CRLF3, CRPPA, CRTC1, CRTC2, CRTC3, CRYZ,
CSAD, CSDE1, CSE1L, CSK, CSNK1E, CSNK2A2, CSNK2A3, CSRP3, CST6, CSTA, CSTB, CTC1, CTH, CTIF, CTNNBIP1, CTPS1, CTPS2, CTTN, CTTNBP2NL, CTU1, CTU2, CUEDC2, CUTA, CXorf38, CYB5R4,
CYLD, CYP4B1, CYRIB, CYTH1, CYTH2, CZIB, DALRD3, DAPP1, DBI, DBNDD1, DBNL, DCAF16, DCAF17, DCK, DCLK1, DCLK2, DCPH1, DCTD, DCTN2, DCTN3, DCTN4, DCTN6, DCTPP1, DCUN1D1, DCUN1D5,
DCXR, DDAH1, DDAH2, DDIT4, DDT, DDX19A, DDX59, DEMA1, DENND10, DENND1A, DENND2C, DENND3, DENND4A, DENND4B, DENND4C, DENND5B, DENR, DEPDC7, DEPTOR, DESI1, DFFA, DGKA, DGKH, DGKQ, DHFR,
DHX15, DHX32, DHX35, DIAPH1, DIAPH2, DIP2B, DIP2C, DIS3L2, DLGAP4, DLGAP5, DMKN, DMPK, DMRTC2, DMWD, DNAAF2, DNAAF3, DNAAF5, DNAJA1, DNAJA2, DNAJA4, DNAJC5B, DNAJC8, DNAL1, DNAL4, DNM1,
DNM1L, DNM2, DNM3, DNMBP, DNPH1, DOCK1, DOCK11, DOHH, DOK1, DPCD, DPH1, DPH2, DPH3, DPH5, DPH6, DPH7, DPP3, DPP8, DPT, DPYD, DPYSL2, DPYSL3, DRAP1, DRC7, DRC8,
DRG1, DRG2, DSTN, DTD2, DTWD2, DTX2, DTYMK, DUS1L, DUS3L, DUS4L, DUSP16, DUSP19, DUSP3, DUSP4, DUSP6, DUT, DVL2, DXO, DYM, DYNC1LI2, DYNC2H1, DYNC2I1, DYRK2, ECD, ECE2,
ECM1, ECPAS, EDC3, EEF1A1, EEF1AKMT1, EEF1AKMT2, EEF1B2, EEF2, EEF2K, EEF2KMT, EEIG1, EFCAB7, EFHD1, EFHD2, EFL1, EHBP1, EHD3, EID1, EIF1AD, EIF1AX, EIF2AK1, EIF2AK4, EIF2B5, EIF2S1, EIF3B,
EIF4EBP1, EIF4EBP2, EIF4ENIF1, EIF4G2, EIF5, EIF5A, EIPR1, ELAC1, ELAC2, ELAPOR2, ELF4, ELMO2, ELOB, ELOC, ELOF1, ELP1, ELP2, ELP3, ELP4, ELP5, ELP6, EMC9, EMILIN2, EML1, EML2,
ENAH, ENO1, ENO2, ENO3, ENOPH1, ENOSF1, ENSA, ENY2, EPN1, EPPK1, EPS8L1, EPS8L2, ERF, ERI3, ESD, ESPL1, ESRP1, ESRP2, ETF1, ETNK1, ETS1, ETV1, EVI5L, EVL, EXO5,
EXOC6, EZR, F12, F13A1, FABP4, FABP5, FADD, FAH, FAHD2A, FAIM, FAM107B, FAM110C, FAM114A1, FAM114A2, FAM117A, FAM135A, FAM151B, FAM168A, FAM32A, FAM50A, FAM91A1, FANCA, FANCE, FANCG, FANCL,
FASN, FBF1, FBLIM1, FBXL14, FBXL15, FBXL18, FBXL5, FBXL8, FBXO2, FBXO30, FBXO4, FBXO42, FBXO6, FBXO7, FBXO9, FBXW2, FBXW5, FBXW8, FBXW9, FCER1G, FCSK, FDPS, FDXACB1, FEM1A, FEM1C,
FER, FERMT1, FEZ2, FGD6, FGF12, FHDC1, FHIP1A, FHIP1B, FHIP2A, FHIP2B, FHL1, FHOD1, FICD, FIG4, FKBP15, FKBP1A, FKBP7, FKBPL, FLNA, FLRT2, FMN1, FN3K, FN3KRP, FNBP1, FNBP1L,
FNIP1, FNTA, FNTB, FOXO1, FPGS, FPGT, FRA10AC1, FSCN1, FXN, FYB1, FYCO1, FYN, G2E3, G6PC3, G6PD, GAB1, GAB2, GAK, GALE, GALK1, GALK2, GALM, GALT, GAMT, GAPDH,
GAPVD1, GAREM1, GARS1, GART, GAS2L1, GATD1, GBP2, GBP6, GC, GCA, GCFC2, GCH1, GCHFR, GCLC, GCLM, GCN1, GDI1, GDI2, GDPGP1, GEMIN5, GEMIN7, GET3, GFPT1, GFUS, GGACT,
GGCT, GGPS1, GID4, GID8, GIPC1, GIT1, GIT2, GK, GLCCI1, GLMN, GLO1, GLOD4, GLRX, GLRX3, GLS2, GLTP, GLUL, GMDS, GMFB, GMFG, GMIP, GMPPA, GMPPB, GMPR2, GNB1L,
GNB5, GNE, GNL1, GNPDA1, GNPDA2, GNPNAT1, GOLPH3, GOT1, GPATCH11, GPATCH3, GPCPD1, GPD1L, GPHN, GPI, GPLD1, GPN1, GPN2, GPN3, GPR158, GPR37, GPSM1, GPSM2, GPT, GPX2, GPX4,
GRB10, GRB14, GRB2, GRIP1, GRK2, GRK3, GSDMC, GSK3A, GSK3B, GSKIP, GSN, GSPT1, GSPT2, GSR, GSS, GSTCD, GSTO1, GSTT1, GTF2A2, GTF2B, GTF2F1, GTF2F2, GUCY1B1, GUK1, HABP2,
HAPLN1, HAPLN3, HARS1, HAUS1, HAUS4, HAUS5, HBS1L, HCLS1, HDAC10, HDAC4, HDAC5, HDAC6, HDAC8, HDDC2, HDDC3, HDHD2, HEATR5B, HEATR6, HEBP1, HEBP2, HECA, HECTD1, HECTD2, HECW2, HELB,
HEMK2, HENMT1, HERC3, HERC4, HERC6, HEXD, HEXIM2, HGF, HID1, HIKESHI, HINT1, HK2, HLCS, HMBS, HMCN1, HMGB1, HMGB3, HMGCS1, HOOK1, HOOK2, HOOK3, HPF1, HPRT1, HPS3, HPS6,
HPX, HRG, HROB, HS1BP3, HSBP1, HSH2D, HSP90AA1, HSP90AB1, HSPA12A, HSPB1, HSPBP1, HTT, HUS1, HYKK, HYPK, IAH1, IDE, IDH1, IDI1, IDNK, IFIH1, IFIT1, IFIT5, IFITM3, IFT122,
IFT172, IFT25, IFT27, IFT38, IFT43, IFT46, IFT54, IFT56, IFT57, IFT70B, IFT81, IFT88, IFTAP, IGBP1, IGFBP4, IGHG1, IGHV2-5, IGHV3-7, IGHV6-1, IGKC, IGKV3D-20, IGLV3-19, IHH, IKBKB, IKBKG,
IKZF4, IL18, IL1RN, ILRUN, IMPA1, IMPA2, IMPACT, IMPDH1, INO80C, INPP1, INPP4A, INPP4B, INPP5D, INPP5E, INPP5F, INPPL1, INVS, IP6K2, IPMK, IPO11, IPO4, IPO5, IPO8, IPO9, IQSEC1,
IQSEC2, IRAK1, IRF3, IRF5, IRF6, IRGQ, IRS1, IRS2, ISG15, ISG20, ISL2, ISYNA1, ITFG2, ITIH1, ITIH3, ITIH4, ITLN1, ITPA, ITPK1, ITPKB, ITPKC, ITPRIP, ITSN1, IVL, IVNS1ABP,
JHY, JMJD4, JMJD7, JOSD2, JPT1, JPT2, KATNA1, KATNAL1, KATNB1, KATNBL1, KATNIP, KAZN, KBTBD2, KCNAB2, KCTD12, KCTD15, KCTD20, KCTD6, KCTD7, KCTD9, KDM8, KEL, KHK, KIAA0513, KIAA1143,
KIAA1191, KICS2, KIF13A, KIF13B, KIF15, KIF16B, KIF1C, KIF21A, KIF27, KIF3A, KIF3B, KIF5B, KIF7, KIFAP3, KIFBP, KIFC3, KLC1, KLC2, KLC3, KLC4, KLHDC2, KLHDC4, KLHDC9, KLHL11, KLHL25,
KLHL27, KLHL5, KNG1, KNTC1, KPNA1, KPNA2, KPNA5, KPNB1, KRABD5, KRT36, KRT84, KSR1, KTI12, KYAT1, KYNU, L3HYPDH, LACC1, LAMC3, LANCL1, LANCL2, LAP3, LARP6, LASP1, LATS1, LATS2,
LCMT1, LDHA, LDHB, LDLRAP1, LGALSL, LHPP, LIMD1, LIMD2, LIMK2, LIMS1, LINC02912, LLGL1, LMCD1, LMOD1, LPIN1, LPP, LRR1, LRRC20, LRRC25, LRRC40, LRRC42, LRRC47, LRRC57, LRRFIP2, LRRK1,
LRSAM1, LSM1, LSM3, LSM6, LSM7, LTA4H, LTF, LTO1, LURAP1L, LYPLA2, LYPLAL1, LYSMD2, LZIC, LZTFL1, MACC1, MACIR, MAD2L1, MAD2L2, MADD, MAEA, MAF1, MAFF, MAGI3, MAGOH, MALT1,
MAN2C1, MAP2K1, MAP2K2, MAP2K3, MAP2K4, MAP2K5, MAP2K7, MAP3K11, MAP3K2, MAP3K4, MAP3K7, MAP3K8, MAP4K2, MAP4K5, MAP7, MAP7D1, MAP7D3, MAPDA, MAPK1, MAPK11, MAPK12, MAPK13, MAPK14, MAPK15, MAPK1IP1L,
MAPK3, MAPK6, MAPK7, MAPK8, MAPK8IP3, MAPK9, MAPKAPK2, MAPKAPK3, MAPKAPK5, MAPRE1, MAPRE2, MAPRE3, MARCKSL1, MASP1, MASP2, MAST3, MAST4, MATN2, MB, MBTPS2, MCM8, MCMBP, MCRIP2, MCTS1, MDH1,
MDM4, ME1, ME3, MEA1, MEMO1, METTL13, METTL18, METTL21A, METTL25, METTL25B, METTL26, METTL2B, METTL5, METTL6, MFHAS1, MGMT, MICAL1, MICALL1, MID1, MID1IP1, MID2, MIDN, MIEN1, MIF, MIF4GD,
MIIP, MINDY3, MINK1, MIPOL1, MIS18A, MKLN1, MKNK1, MKNK2, MLF1, MLKL, MLXIP, MMADHC, MMP13, MMP7, MOB2, MOB3A, MOCOS, MOCS2, MOCS3, MON1A, MON1B, MPI, MRC2, MRI1, MROH1,
MRTFA, MRTFB, MSR1, MSRA, MST1, MSTO1, MSX2, MT1A, MT1F, MTHFD1, MTHFD2L, MTHFR, MTHFS, MTM1, MTMR1, MTMR12, MTMR2, MTOR, MTPN, MTR, MTRR, MVB12A, MVD, MVK, MX1,
MYF6, MYG1, MYH14, MYH9, MYL6, MYL6B, MYO15A, MYO1F, MYO6, MYO7A, MYO9B, MYOM1, MYPN, MZF1, N4BP1, NAA40, NAA80, NAB2, NADK, NADSYN1, NAGK, NAMPT, NANP, NANS, NAP1L1,
NAP1L4, NAP1L5, NARF, NAT1, NAT9, NAV2, NAXD, NAXE, NBEAL2, NCALD, NCAPD2, NCAPH, NCF2, NCK1, NCKIPSD, NCOA4, NDC80, NDE1, NDOR1, NDRG1, NDRG2, NDRG3, NEBL, NECAP1, NECAP2,
NEDD4L, NEDD9, NEK3, NEK4, NEK6, NEK7, NEK8, NEK9, NEMF, NF1, NFAT5, NFATC3, NFATC4, NFKB1, NFKB2, NFKBIA, NFKBIB, NFKBIE, NGEF, NGLY1, NHEJ1, NHERF1, NHLRC2, NIBAN2, NIF3L1,
NINL, NIT1, NIT2, NKIRAS1, NKX2-8, NLE1, NLN, NME1, NME1-NME2, NME7, NMI, NMRAL1, NMRK1, NOAZFP, NOB1, NOG, NOL3, NOPCHAP1, NOXA1, NPEPPS, NPHP4, NPL, NPRL3, NQO1, NQO2,
NR2C2AP, NR3C1, NRBP1, NRBP2, NRDC, NSMAF, NSUN6, NT5C, NT5C2, NT5C3B, NT5DC1, NTAN1, NTAQ1, NTMT1, NTPCR, NUB1, NUBP1, NUBP2, NUCKS1, NUDC, NUDCD1, NUDCD2, NUDCD3, NUDT1, NUDT14,
NUDT15, NUDT16, NUDT18, NUDT2, NUDT3, NUDT4, NUDT5, NUDT9, NUF2, NUP37, NUP43, NUTF2, NXN, NXPH4, OARD1, OAS1, OBSL1, ODC1, ODF2L, OGDHL, OGFOD2, OGFRL1, OGN, OGT, OIP5,
OLA1, OPLAH, ORC6, OSBPL2, OSCP1, OSGIN1, OSGIN2, OSTF1, OTUB1, OTUB2, OTUD1, OTUD3, OTULIN, OVCA2, OXR1, PAAF1, PABIR2, PACS1, PACS2, PACSIN2, PADI1, PADI2, PAFAH1B1, PAFAH1B2, PAFAH1B3,
PAGE1, PAICS, PAIP1, PAIP2, PAIP2B, PAK1, PAK2, PAK4, PALLD, PALMD, PAN2, PAN3, PANK2, PANK3, PANK4, PARG, PARK7, PARP10, PARVA, PASK, PAWR, PAXX, PBDC1, PBK, PBLD,
PCBD1, PCBD2, PCBP1, PCBP2, PCID2, PCIF1, PCMT1, PCNP, PCSK7, PCTP, PCYT1A, PCYT2, PDCD10, PDCD2, PDCD2L, PDCD5, PDCD6, PDCD6IP, PDCL, PDE4D, PDE5A, PDE6D, PDE7A, PDGFC, PDLIM1,
PDLIM5, PDPK1, PDXK, PDXP, PEA15, PEBP1, PEF1, PELI1, PELO, PEPD, PEX1, PEX19, PEX5, PEX7, PFAS, PFDN2, PFDN4, PFDN5, PFKFB2, PFKFB4, PFKL, PFKM, PFKP, PFN1, PFN2,
PGAM1, PGCKA1, PGD, PGGHG, PGGT1B, PGK1, PGK2, PGLS, PGLYRP2, PGM1, PGM2, PGM2L1, PGM3, PGP, PGPEP1, PHACTR2, PHACTR4, PHAF1, PHAX, PHGDH, PHLPP1, PHOSPHO2, PHPT1, PHYKPL, PI4KB,
PIAS3, PIBF1, PIDD1, PIK3C2B, PIK3C2G, PIK3C3, PIK3CB, PIK3R1, PIK3R3, PIK3R4, PIKFYVE, PIM1, PIN1, PIN4, PINLYP, PIP4K2C, PIR, PITHD1, PITPNA, PITPNB, PITPNC1, PJA2, PKIB, PKIG, PKLR,
PKM, PLA2G4A, PLA2G6, PLCG1, PLCG2, PLEKHA1, PLEKHA2, PLEKHF1, PLEKHF2, PLEKHG1, PLEKHH1, PLEKHM3, PLEKHO2, PLIN3, PLK4, PLPBP, PLS3, PLSCR4, PM20D2, PMM1, PMM2, PMVK, PNP, PNPLA2, PNPO,
POF1B, POLE3, POLR1C, POLR1D, POLR2B, POLR2H, POLR2K, POLR3G, POLR3K, POT1, POTEF, PPA1, PPARD, PPAT, PPCDC, PPCS, PPDPF, PPFIA3, PPFIBP1, PPFIBP2, PPIA, PPID, PPIH, PPIL1, PPIL3,
PPIP5K1, PPIP5K2, PPM1A, PPM1B, PPM1F, PPM1H, PPME1, PPP1R11, PPP1R12A, PPP1R13B, PPP1R13L, PPP1R14B, PPP1R14C, PPP1R2, PPP1R3D, PPP1R7, PPP2R1A, PPP2R1B, PPP2R2A, PPP2R2D, PPP2R3B, PPP2R5A, PPP2R5D, PPP2R5E, PPP3CC,
PPP4C, PPP4R1, PPP5C, PPP6C, PPP6R1, PPP6R2, PPP6R3, PRDM5, PRDX1, PRDX2, PRDX5, PRDX6, PRELP, PREP, PRIM1, PRIMPOL, PRKAA1, PRKAA2, PRKAB1, PRKAB2, PRKAG1, PRKAG2, PRKCA, PRKCD, PRKCE,
PRKCZ, PRKX, PRMT3, PRMT7, PROSER2, PRPS1, PRPS2, PRPSAP1, PRPSAP2, PRR15, PRR15L, PRR5, PRRC1, PRTFDC1, PRUNE1, PRXL2B, PSAT1, PSD3, PSMD10, PSMD5, PSMD9, PSME1, PSME2, PSMF1, PSMG1,
PSPH, PSTK, PSTPIP2, PTAR1, PTBP2, PTER, PTGES3, PTGR1, PTGR2, PTK2, PTK2B, PTK6, PTMA, PTMS, PTOV1, PTPA, PTPN11, PTPN12, PTPN2, PTPN21, PTPN4, PTPN6, PTS, PTTG1, PUDP,
PUS7, PXN, PYCR3, PYGL, PYROXD1, QDPR, QNG1, QPRT, QTMAN, QTRT1, R3HCC1L, R3HDM1, R3HDM2, RAB28, RAB3GAP1, RAB3GAP2, RAB3IL1, RAB3IP, RAB40B, RABEP1, RABEP2, RABEPK, RABGAP1L, RABGGTA, RABGGTB,
RABIF, RABL6, RAD23A, RAF1, RALBP1, RALGAPA1, RALGAPA2, RALGAPB, RANBP1, RANBP10, RANBP17, RANBP9, RAP1GAP, RAP1GAP2, RAP1GDS1, RAPGEF1, RAPH1, RASA1, RASSF1, RASSF3, RASSF5, RASSF6, RBBP9, RBCK1, RBKS,
RBP4, RCCD1, RCHY1, RDX, REL, RELA, RELB, RELCH, REPS1, REPS2, RERG, REX1BD, REXO2, RFESD, RFK, RFPL2, RFXANK, RFXAP, RGL3, RGPD8, RGS10, RGS3, RGS6, RHEB, RHPN2,
RIC8A, RIC8B, RIGI, RILPL1, RIMOC1, RIMS2, RIN1, RIN3, RIOK3, RLIG1, RMC1, RMI2, RNASEH2A, RNASEH2C, RNASEL, RNF114, RNF123, RNF135, RNF14, RNF141, RNF146, RNF166, RNF181, RNF213, RNF25,
RNF31, RNF41, RNH1, RNPEP, RNPEPL1, RO60, ROCK1, ROCK2, RORA, RPAP1, RPE, RPGR, RPGRIP1L, RPIA, RPS6KA3, RPS6KA5, RPS6KA6, RPS6KB1, RRM1, RRM2, RRM2B, RRN3, RSU1, RTCA, RTF2,
RTKN, RTL10, RTTN, RWDD1, RWDD2B, RWDD3, RWDD4, S100A11, S100A13, S100A2, S100A6, S100A7, S100A8, S100A9, S100P, SAC3D1, SACK1D, SANBR, SAPCD2, SAR1A, SAR1B, SARS1, SASH1, SASS6, SAT2,
SAV1, SBF1, SCIN, SCRN1, SCRN2, SCRN3, SCYL2, SDCBP2, SDSL, SEC14L2, SEC22C, SEC23A, SEC24B, SEC24C, SEC31A, SEMA4A, SENP8, SEPHS1, SEPHS2, SEPSECS, SEPTIN11, SEPTIN2, SEPTIN3, SEPTIN5, SEPTIN7,
SEPTIN9, SERGEF, SERPINA1, SERPINA10, SERPINA3, SERPINA6, SERPINB1, SERPINB13, SERPINB2, SERPINB3, SERPINB4, SERPINB5, SERPINB6, SERPINB8, SERPING1, SESN1, SESN2, SESN3, SESTD1, SETD7, SFN, SFR1, SGTB, SH2B1, SH2D3A,
SH2D4A, SH3BGRL, SH3BGRL2, SH3BGRL3, SH3BP1, SH3BP2, SH3D19, SH3GL1, SH3GL3, SH3GLB1, SH3GLB2, SH3PXD2B, SH3RF1, SH3YL1, SHANK1, SHARPIN, SHC1, SHMT1, SHQ1, SHROOM1, SHTN1, SIAH2, SIK3, SIPA1, SIPA1L2,
SIRAL1, SIRAL2, SIRT2, SIRT5, SKA1, SKP1, SLBP, SLC25A14, SLC2A4RG, SLC47A1, SLC7A6OS, SLK, SMAD2, SMAD4, SMAP1, SMAP2, SMG1, SMG7, SMG8, SMG9, SMOX, SMS, SMUG1, SMYD2, SMYD3,
SMYD5, SNAPC5, SNAPIN, SNCA, SNCG, SNF8, SNUPN, SNX1, SNX10, SNX12, SNX2, SNX21, SNX24, SNX5, SNX6, SOD1, SORBS2, SORBS3, SORD, SOS1, SOS2, SOWAHC, SPAG1, SPAG7, SPAG9,
SPAST, SPATA2, SPATA33, SPC24, SPC25, SPIRE2, SPR, SPRR1B, SPRR3, SRA1, SRI, SRM, SRR, SRXN1, SSC5D, SSH1, SSH2, SSH3, SSNA1, ST13, STAM, STAMBP, STAP2, STARD10, STARD13,
STARD5, STAT1, STAT2, STAT3, STAT5B, STK10, STK17A, STK17B, STK24, STK25, STK3, STK32C, STK38L, STK39, STK4, STMN1, STMN2, STOX2, STRADA, STRAP, STX1A, STXBP1, STXBP4, STXBP5, STYX,
SUGT1, SULT1E1, SULT2B1, SWAP70, SWI5, SYCE2, SYDE2, SYK, SYNE1, SYNJ2, SYP, SZRD1, SZT2, TAB1, TAB2, TAGLN2, TALDO1, TANGO2, TANK, TARS1, TATDN1, TATDN3, TAX1BP3, TBC1D1, TBC1D15,
TBC1D16, TBC1D17, TBC1D2, TBC1D22A, TBC1D22B, TBC1D25, TBC1D2B, TBC1D4, TBC1D5, TBC1D7, TBC1D8, TBC1D8B, TBC1D9, TBCA, TBCB, TBCC, TBCCD1, TBCD, TBCE, TBCEL, TCAF1, TCF4, TCHP, TCP11L1, TDP2,
TDRD7, TDRP, TECPR1, TEKT3, TELO2, TENT4A, TEPSIN, TES, TESMIN, TEX38, TF, TFDP1, TFE3, TFG, TGDS, TGM2, THADA, THNSL2, THOC3, THOP1, THUMPD2, THUMPD3, TIAM2, TIGAR, TIPRL,
TJAP1, TK1, TKFC, TKTL2, TLN1, TMA7, TMCO4, TMED8, TMEM102, TMEM117, TMEM150A, TMEM17, TMEM263, TMOD3, TMSB10, TMSB4X, TNFAIP3, TNIP1, TNIP2, TNK2, TNKS, TNNC1, TNS3, TNS4, TOB1,
TOLLIP, TOM1, TOM1L1, TOMM34, TP53I3, TPI1, TPK1, TPM1, TPMT, TPPP, TPPP3, TPRKB, TPT1, TRADD, TRAF2, TRAF3, TRAF3IP2, TRAF6, TRAFD1, TRAPPC10, TRAPPC11, TRAPPC12, TRAPPC13, TRAPPC14, TRAPPC2L,
TRAPPC3, TRAPPC5, TRAPPC8, TRDMT1, TRIB2, TRIM3, TRIM36, TRIM37, TRIM38, TRIM47, TRIM5, TRIM62, TRIM65, TRIM7, TRIM9, TRIOBP, TRIP10, TRIP13, TRIP4, TRIP6, TRIR, TRMT11, TRMT13, TRPC4AP, TSC1,
TSC22D1, TSC22D2, TSC22D3, TSC22D4, TSLIG1, TSNARE1, TSPYL2, TSPYL4, TSR2, TSTD1, TSTD2, TTC1, TTC27, TTC38, TTC39A, TTC39B, TTC39C, TTC4, TTC9, TTF2, TTK, TTL, TTLL6, TTR, TUBA1C,
TUBA4A, TUBB, TUBB1, TUBB2A, TUBB4B, TUBB6, TUBB8, TUFT1, TWF1, TWF2, TXN, TXNDC17, TXNL1, TXNRD1, TXNRD3, TYMS, TYW5, UAP1, UAP1L1, UBA5, UBA6, UBA7, UBAC1, UBALD2, UBAP1,
UBE2B, UBE2C, UBE2D4, UBE2E1, UBE2E2, UBE2E3, UBE2F, UBE2G1, UBE2H, UBE2K, UBE2L3, UBE2L6, UBE2M, UBE2N, UBE2O, UBE2Q1, UBE2R2, UBE2S, UBE2T, UBE2V2, UBE2Z, UBE3A, UBE3B, UBE3D, UBE4B,
UBFD1, UBL4A, UBL5, UBLCP1, UBP1, UBQLN1, UBQLN4, UBXN2A, UBXN2B, UCHL3, UCKL1, UEVLD, UFC1, UFM1, UFSP1, UGP2, UGT8, ULK1, ULK2, ULK3, UMPS, UNC119, UNC119B, UNC13B, UNC13D,
UPRT, URGCP, URM1, UROD, UROS, USO1, USP11, USP13, USP14, USP24, USP25, USP27X, USP35, USP4, USP47, USP8, UXT, VAC14, VASP, VAT1, VAV2, VCL, VCPIP1, VCPKMT, VGLL4,
VHL, VIPAS39, VPS13C, VPS13D, VPS25, VPS26A, VPS26B, VPS26C, VPS29, VPS33B, VPS35, VPS36, VPS37A, VPS37B, VPS37C, VPS4A, VPS4B, VPS50, VPS51, VSIG8, VTA1, VWA5A, VWF, WARS1, WASF2,
WASL, WBP2, WDCP, WDR1, WDR17, WDR26, WDR37, WDR4, WDR45, WDR54, WDR62, WDR73, WDSUB1, WDTC1, WHAMM, WIPF2, WIPI2, WNK1, WRAP53, WWC1, WWC2, WWC3, WWTR1, XDH, XIAP,
XPNPEP1, XPO7, XRN1, XRRA1, XYLB, YAE1, YARS1, YDJC, YKT6, YOD1, YPEL5, YRDC, YWHAH, YWHAQ, YWHAZ, ZBED8, ZBTB26, ZC2HC1A, ZC3H12A, ZC3H12C, ZC3HAV1L, ZCCHC14, ZCCHC2, ZFAND1, ZFAND2A,
ZFAND5, ZFP36L1, ZFYVE19, ZFYVE26, ZGRF1, ZMYND19, ZNF202, ZNF277, ZNF333, ZNF354C, ZNF428, ZNF45, ZNF518B, ZNF548, ZNF552, ZNF566, ZNF625, ZNF704, ZNF710, ZNF852, ZNF862, ZNG1B, ZNHIT2, ZNRD2, ZPR1,
ZRANB1, ZSCAN2, ZSWIM7, ZW10, ZWILCH, ZWINT, ZYG11B, ZYX
